Organism: Bos taurus
Source: Gene Ontology annotations
Aspect: biological process
Evidence codes: IEA electronic annotation

Genes annotated directly: involved in, IEA (4):
- EFEMP2 (EGF containing fibulin extracellular matrix protein 2)
- ENG (endoglin)
- EDNRA (endothelin receptor type A)
- HES1 (hes family bHLH transcription factor 1)

Further genes annotated to more specific terms (1):
NOTCH1

GO term: vascular associated smooth muscle cell development
The process aimed at the progression of a vascular smooth muscle cell over time, from initial commitment of the cell to a specific fate, to the fully functional differentiated cell. A vascular smooth muscle cell is a non-striated, elongated, spindle-shaped cell found lining the blood vessels.
Identifier: GO:0097084
Synonyms: vascular smooth muscle cell development
Parent terms: is a muscle cell development; part of vascular associated smooth muscle cell differentiation
Child terms with annotated genes: cardiac vascular smooth muscle cell development (1)
